Organism: Homo sapiens
Source: miEAA, miRPathDB GO Biological process mature

microRNAs (10):
hsa-miR-146a-5p, hsa-miR-130a-3p, hsa-miR-18a-5p, hsa-miR-590-5p, hsa-miR-9-5p, hsa-miR-145-5p, hsa-let-7f-2-3p, hsa-miR-1185-2-3p, hsa-miR-423-3p, hsa-miR-1185-1-3p

microRNA set: common-partner SMAD protein phosphorylation
